diarrhea
Homo sapiens, Harmonizome dataset GeneRIF Biological Term Annotations

A gastrointestinal system disease described as the condition of having frequent loose or liquid bowel movements. Acute diarrhea is a common cause of death in developing countries and the second most common cause of infant deaths worldwide. The loss of fluids through diarrhea can cause severe dehydration which is one cause of death in diarrhea sufferers. Along with water, sufferers also lose dangerous amounts of important salts, electrolytes, and other nutrients. There are at least four types of diarrhea: secretory diarrhea, osmotic diarrhea, motility-related diarrhea, and inflammatory diarrhea. (Human Disease Ontology, DOID_13250)

Set type: biological term
Association: gene-biological term associations from literature-supported statements describing functions of genes
Measurement: association by literature curation

Genes (44):
- ABCB1 (ATP binding cassette subfamily B member 1)
- ABCC4 (ATP binding cassette subfamily C member 4 (PEL blood group))
- ABCG2 (ATP binding cassette subfamily G member 2 (JR blood group))
- APOE (apolipoprotein E)
- CACNA1A (calcium voltage-gated channel subunit alpha1 A)
- CD14 (CD14 molecule)
- CD4 (CD4 molecule)
- CFTR (CF transmembrane conductance regulator)
- CXCL8 (C-X-C motif chemokine ligand 8)
- EGFR (epidermal growth factor receptor)
- FGF19 (fibroblast growth factor 19)
- FGFR4 (fibroblast growth factor receptor 4)
- GNAS (GNAS complex locus)
- GUCY2C (guanylate cyclase 2C)
- HTR3A (5-hydroxytryptamine receptor 3A)
- HTR3E (5-hydroxytryptamine receptor 3E)
- IL10 (interleukin 10)
- ISG20 (interferon stimulated exonuclease gene 20)
- KCNJ11 (potassium inwardly rectifying channel subfamily J member 11)
- KLB (klotho beta)
- LEP (leptin)
- MT-ATP6 (mitochondrially encoded ATP synthase 6)
- MT-ATP8 (mitochondrially encoded ATP synthase 8)
- NEUROG3 (neurogenin 3)
- PKM (pyruvate kinase M1/2)
- PRNP (prion protein (Kanno blood group))
- PTGS2 (prostaglandin-endoperoxide synthase 2)
- S100A9 (S100 calcium binding protein A9)
- SCNN1A (sodium channel epithelial 1 subunit alpha)
- SCNN1B (sodium channel epithelial 1 subunit beta)
- SCNN1G (sodium channel epithelial 1 subunit gamma)
- SKIC3 (SKI3 subunit of superkiller complex)
- SLC26A3 (solute carrier family 26 member 3)
- SLC5A1 (solute carrier family 5 member 1)
- SLC9A8 (solute carrier family 9 member A8)
- SPINT2 (serine peptidase inhibitor, Kunitz type 2)
- STXBP2 (syntaxin binding protein 2)
- TAC1 (tachykinin precursor 1)
- TLR4 (toll like receptor 4)
- TNF (tumor necrosis factor)
- TNFRSF11B (TNF receptor superfamily member 11b)
- TNFSF15 (TNF superfamily member 15)
- UGT1A (UDP glucuronosyltransferase family 1 member A complex locus)
- UGT1A1 (UDP glucuronosyltransferase family 1 member A1)
